Disease: primary ciliary dyskinesia 50
Species: Rattus norvegicus
Database: Rat Genome Database disease ontology annotations
Description: A primary ciliary dyskinesia characterized by chronic sinusitis, bronchitis, and male infertility with markedly reduced progressive motility and multiple morphologic abnormalities of the flagella resulting from defects or loss of the inner dynein arms of the sperm flagella that has material basis in homozygous or compound heterozygous mutation in the DNAH7 gene on chromosome 2q32.
Identifier: DOID:0070763
Synonyms: CILD50; DNAH7-related condition
Parent terms: is a autosomal recessive disease; is a primary ciliary dyskinesia
Evidence codes: ISO sequence orthology

Genes annotated directly (2):
- Dnah7 (dynein, axonemal, heavy chain 7): ISO from OMIM; ISO from ClinVar PMID:24033266
- Dnah9 (dynein, axonemal, heavy chain 9): ISO from ClinVar PMID:25741868
